# GNPTAB

Organism: Homo sapiens
Source: miEAA, miRTarBase mature

microRNAs (73):
- hsa-miR-106a-5p
- hsa-miR-106b-5p
- hsa-miR-1247-3p
- hsa-miR-130a-3p
- hsa-miR-130b-3p
- hsa-miR-1323
- hsa-miR-1468-3p
- hsa-miR-17-5p
- hsa-miR-19a-3p
- hsa-miR-19b-3p
- hsa-miR-20a-5p
- hsa-miR-20b-5p
- hsa-miR-25-5p
- hsa-miR-301a-3p
- hsa-miR-301b-3p
- hsa-miR-3065-5p
- hsa-miR-3129-3p
- hsa-miR-3153
- hsa-miR-3160-3p
- hsa-miR-3529-3p
- hsa-miR-3613-3p
- hsa-miR-3646
- hsa-miR-3666
- hsa-miR-371a-5p
- hsa-miR-371b-5p
- hsa-miR-372-5p
- hsa-miR-373-5p
- hsa-miR-377-5p
- hsa-miR-4264
- hsa-miR-4295
- hsa-miR-4487
- hsa-miR-454-3p
- hsa-miR-455-3p
- hsa-miR-4668-5p
- hsa-miR-4797-3p
- hsa-miR-5093
- hsa-miR-5186
- hsa-miR-519a-3p
- hsa-miR-519b-3p
- hsa-miR-519c-3p
- hsa-miR-519d-3p
- hsa-miR-526b-3p
- hsa-miR-548ae-3p
- hsa-miR-548ah-3p
- hsa-miR-548aj-3p
- hsa-miR-548aj-5p
- hsa-miR-548am-3p
- hsa-miR-548aq-3p
- hsa-miR-548aw
- hsa-miR-548az-5p
- hsa-miR-548c-3p
- hsa-miR-548f-5p
- hsa-miR-548g-5p
- hsa-miR-548j-3p
- hsa-miR-548o-3p
- hsa-miR-548t-5p
- hsa-miR-548x-3p
- hsa-miR-548x-5p
- hsa-miR-5571-5p
- hsa-miR-558
- hsa-miR-5582-3p
- hsa-miR-5583-5p
- hsa-miR-606
- hsa-miR-6086
- hsa-miR-615-3p
- hsa-miR-616-5p
- hsa-miR-6499-3p
- hsa-miR-6516-5p
- hsa-miR-658
- hsa-miR-6733-5p
- hsa-miR-6739-5p
- hsa-miR-93-5p
- hsa-miR-98-5p
